# abolished cytoplasmic interphase microtubule nucleation

Organism: Schizosaccharomyces pombe
Source: PomBase single-locus phenotype annotations

A microtubule cytoskeleton organization phenotype observed in the vegetative growth phase of the life cycle in which nucleation of cytoplasmic microtubules from one or both of the normal nucleation sites does not occur during interphase of the mitotic cell cycle. Normally, microtubules are nucleated from interphase microtubule organizing centers (iMTOCs) and from the cytoplasmic face of the spindle pole body (SPB).

Genes whose perturbation gives this phenotype (2):
- mto1 (gamma tubulin complex linker Mto1): mto1delta (deletion, microscopy) PMID:15772152; mto1delta (deletion, microscopy) PMID:15004232
- mto2 (gamma tubulin complex linker Mto2): mto2delta (deletion, cell growth assay) PMID:15800064

Identifier: FYPO:0004766
Synonyms: abolished cytoplasmic interphase microtubule nucleation during mitotic cell cycle; abolished cytoplasmic interphase microtubule nucleation during vegetative growth; abolished cytoplasmic microtubule nucleation during mitotic interphase; abolished interphase cytoplasmic microtubule nucleation; abolished interphase microtubule nucleation; cytoplasmic microtubule nucleation during mitotic interphase abolished
Parent terms: is a abnormal cytoplasmic interphase microtubule nucleation; is a abolished cytoplasmic microtubule nucleation
Child terms with annotated genes: abolished cytoplasmic microtubule nucleation from iMTOC (1); abolished cytoplasmic interphase microtubule nucleation from spindle pole body (1)
